Organism: Homo sapiens
Source: CellMarker 2.0
Tissue: Esophagus
Condition: Esophageal Squamous Cell Carcinoma

Marker genes (6):
- MZB1 (marginal zone B and B1 cell specific protein): experiment (PMID 34489433)
- MS4A1 (membrane spanning 4-domains A1): experiment (PMID 34489433)
- CD19 (CD19 molecule): experiment (PMID 34489433)
- CD79A (CD79a molecule): experiment (PMID 34192657, 34489433)
- IGKC (immunoglobulin kappa constant): experiment (PMID 34192657)
- JCHAIN (joining chain of multimeric IgA and IgM): experiment (PMID 34489433)

Cell type: B cell, Esophagus, Esophageal Squamous Cell Carcinoma
Cell Ontology: CL:0000236
Papers: Dissecting the single-cell transcriptome network underlying esophagus non-malignant tissues and esophageal squamous cell carcinoma. EBioMedicine 2021 (PMID 34192657) | Dissecting esophageal squamous-cell carcinoma ecosystem by single-cell transcriptomic analysis. Nature communications 2021 (PMID 34489433)
